SSR3
Homo sapiens, miEAA, miRTarBase mature

microRNAs (61):
hsa-miR-30c-1-3p, hsa-miR-4284, hsa-miR-6883-5p, hsa-miR-3692-3p, hsa-miR-6499-5p, hsa-miR-3122, hsa-miR-4259, hsa-miR-6780a-3p, hsa-miR-498-5p, hsa-miR-615-3p, hsa-miR-887-5p, hsa-miR-4311, hsa-miR-125b-5p, hsa-miR-4744, hsa-miR-24-3p, hsa-miR-6799-5p, hsa-miR-6512-3p, hsa-miR-4753-3p, hsa-miR-1297, hsa-miR-335-3p, hsa-miR-30b-3p, hsa-miR-4768-5p, hsa-miR-148b-3p, hsa-miR-6881-3p, hsa-miR-6513-5p,
hsa-miR-1276, hsa-miR-26b-5p, hsa-miR-6720-5p, hsa-miR-583, hsa-miR-4728-5p, hsa-miR-3177-3p, hsa-miR-6780a-5p, hsa-miR-132-3p, hsa-miR-125b-2-3p, hsa-miR-3178, hsa-miR-3689c, hsa-miR-6785-5p, hsa-miR-4715-5p, hsa-miR-7106-5p, hsa-miR-1236-3p, hsa-miR-4465, hsa-miR-6779-5p, hsa-miR-149-3p, hsa-miR-1273h-5p, hsa-miR-6515-3p, hsa-miR-338-3p, hsa-miR-6833-3p, hsa-miR-186-3p, hsa-miR-122-5p, hsa-miR-450a-1-3p,
hsa-miR-26a-5p, hsa-miR-7111-3p, hsa-miR-4530, hsa-miR-1305, hsa-miR-6788-5p, hsa-miR-6809-3p, hsa-miR-3689b-3p, hsa-miR-30c-2-3p, hsa-miR-383-3p, hsa-miR-3689a-3p, hsa-miR-3913-5p
